Organism: Homo sapiens
Source: miEAA, GO Annotations indirect mature

microRNAs (107):
hsa-miR-6782-5p, hsa-miR-4421, hsa-miR-4643, hsa-miR-190a-3p, hsa-miR-4768-3p, hsa-miR-4445-5p, hsa-miR-4769-3p, hsa-miR-330-3p, hsa-miR-3190-5p, hsa-miR-30a-5p, hsa-miR-708-5p, hsa-miR-3120-3p, hsa-miR-3692-3p, hsa-miR-6839-5p, hsa-miR-328-3p, hsa-miR-186-5p, hsa-miR-6739-3p, hsa-miR-7156-5p, hsa-miR-6817-5p, hsa-miR-28-5p, hsa-miR-6858-3p, hsa-miR-4651, hsa-miR-3139, hsa-miR-4273, hsa-miR-3160-3p,
hsa-miR-885-3p, hsa-miR-6732-3p, hsa-miR-1909-3p, hsa-miR-410-3p, hsa-miR-374a-5p, hsa-miR-501-5p, hsa-miR-6756-5p, hsa-miR-4443, hsa-miR-26b-5p, hsa-miR-505-3p, hsa-miR-541-3p, hsa-miR-10b-5p, hsa-miR-4789-3p, hsa-miR-6722-3p, hsa-miR-500a-5p, hsa-miR-548s, hsa-miR-4683, hsa-miR-454-3p, hsa-miR-650, hsa-miR-2116-5p, hsa-miR-93-5p, hsa-miR-656-3p, hsa-miR-3926, hsa-miR-378j, hsa-miR-92a-3p,
hsa-miR-3612, hsa-miR-6818-3p, hsa-miR-603, hsa-miR-575, hsa-miR-4676-5p, hsa-miR-664b-5p, hsa-miR-6766-5p, hsa-miR-1260b, hsa-miR-6083, hsa-miR-4712-3p, hsa-miR-369-3p, hsa-miR-1270, hsa-miR-4690-3p, hsa-miR-593-3p, hsa-miR-466, hsa-miR-6836-5p, hsa-miR-1-3p, hsa-miR-4677-5p, hsa-miR-608, hsa-miR-8485, hsa-miR-140-3p, hsa-miR-3151-3p, hsa-miR-520a-5p, hsa-miR-6132, hsa-miR-5685,
hsa-miR-1277-5p, hsa-miR-16-5p, hsa-miR-654-5p, hsa-miR-4693-3p, hsa-miR-3941, hsa-miR-4308, hsa-miR-4684-5p, hsa-miR-5692b, hsa-miR-620, hsa-miR-6875-3p, hsa-miR-374b-5p, hsa-miR-640, hsa-miR-5699-3p, hsa-miR-6873-5p, hsa-miR-6849-3p, hsa-miR-4789-5p, hsa-miR-22-5p, hsa-miR-362-3p, hsa-miR-544b, hsa-miR-6895-3p, hsa-miR-6779-3p, hsa-let-7e-5p, hsa-miR-329-3p, hsa-miR-1180-3p, hsa-miR-1283,
hsa-miR-4433a-3p, hsa-miR-339-5p, hsa-miR-222-3p, hsa-miR-7162-3p, hsa-miR-5011-5p, hsa-miR-10a-5p, hsa-miR-5692c

microRNA set: positive regulation of TORC2 signaling (GO:1904515)
